MMAB
Homo sapiens, Harmonizome dataset Pathway Commons Protein-Protein Interactions

methylmalonic aciduria (cobalamin deficiency) cblB type. This gene encodes a protein that catalyzes the final step in the conversion of vitamin B(12) into adenosylcobalamin (AdoCbl), a vitamin B12-containing coenzyme for methylmalonyl-CoA mutase. Mutations in the gene are the cause of vitamin B12-dependent methylmalonic aciduria linked to the cblB complementation group. Alternatively spliced transcript variants have been found. [provided by RefSeq, Apr 2011] (NCBI Entrez Gene Database, 326625)

Link: http://www.ncbi.nlm.nih.gov/gene/326625
Set type: interacting protein
Association: protein-protein associations from low-throughput or high-throughput protein-protein interaction data
Measurement: association by data aggregation

Genes (223):
NDUFS2, MRPS24, MRPS34, PTCD3, MRPL17, KARS1, METTL17, MRPS18B, MRPL15, SLC25A6, PMPCB, TIMM21, MRPL11, RPUSD3, MRPS5, PDK3, MRPL20, MRPL44, ATP5PD, MRPL13, FARS2, PYCR2, DNAJA3, MRPL48, MRPL47,
DHX30, MRPS23, PMPCA, ALDH1L2, MMUT, MTRR, TWNK, MRPL58, DBT, MTG1, MRPL10, PUSL1, ALDH18A1, SUCLA2, TEFM, AASS, SLC25A11, ERAL1, PUS1, DDX28, SHMT2, CLPX, ERLIN2, HDHD5, SARS2,
ETFA, OAT, PGAM5, UBC, MRPL21, MRPL4, MRRF, AIFM1, RBFA, ISCA1, ATP5F1A, NSUN4, CPT2, HSPA9, AP2M1, NDUFA13, NGRN, MRPS18A, COQ8A, HSPA1B, VARS2, NDUFV1, MRPS10, NDUFS1, SFXN1,
PRORP, MRPL27, TRMT10C, MRPS16, IMMT, DLD, AFG3L2, MRPS22, ALDH1B1, COX4I1, PTCD1, MRPL32, ATAD3A, TARS2, GLDC, NIPSNAP1, GRSF1, PRDX5, FASTKD1, UQCRFS1, HSPD1, MCU, TRUB2, MTIF2, ATP5PB,
TOP1, MRM3, SLC25A4, MRPL50, RPUSD4, MRPL24, MRPS35, VDAC1, ACAD9, PRDX4, MRPS14, RARS2, MRPL51, MRPS11, MRPL1, MRPL54, PNPT1, SLC25A1, ACOT9, STOML2, MMAA, NDUFS8, HSD17B10, UQCRC2, THNSL1,
MRPL43, MRPL9, TMLHE, SLIRP, ME2, TFAM, NDUFA9, YME1L1, MRPL19, MRPS26, NOA1, LETM1, MCCC2, SSBP1, AGK, GTPBP10, MRPL16, MRPL3, PHB2, MRPL2, ATAD3B, MRPL40, MRPS31, MRPS25, NDUFAF3,
SLC25A10, MRPL18, ABCB7, YARS2, MRPS15, UQCRC1, HK1, MRPL22, POLDIP2, NME4, MRPS27, CHCHD1, PCCB, MTPAP, VDAC3, NDUFS3, HADHA, RCC1L, MRPL28, MALSU1, HNRNPDL, SUPV3L1, MRPL55, SDHA, MRPL12,
MRPS2, MRPL49, ATP5F1B, MRPL41, ECI1, POLRMT, GADD45GIP1, HARS2, PHB1, SLC25A5, IGF2BP2, GRPEL1, SLC25A13, MRPS6, ATP5F1C, TUFM, ACADVL, MRPL46, MRPS28, FASTKD2, SLC25A3, LONP1, MRPL39, SLC25A12, MOV10,
DAP3, ALDH2, MTRES1, MRPS7, MRPL37, ECH1, MRPS30, PARS2, MRPS9, MRPL14, LRPPRC, ATP5MG, GLUD1, AARS2, OXA1L, MRPS17, SLC25A18, FLAD1, MRPS21, MRM1, C1QBP, MCAT, TFB1M
